PMC2785619__F2
Homo sapiens, Harmonizome dataset PFOCR Pathway Figure Associations 2023

Up-regulation of TGFB signaling in Timp3-/--AB hearts (Pathway Figure Optical Character Recognition, )

Study: PMC2785619
Link: https://pfocr.wikipathways.org/figures/PMC2785619__F2.html
Set type: pathway

Genes (25):
BAMBI, BMP4, CREBBP, ENG, FOS, FST, IFNG, INHBA, JUN, LIF, MAPK3, NOG, RUNX2, RUNX3, SERPINE1, SKI, SKIL, SMAD1, SMAD2, SMAD3, SMAD4, SMAD6, SPP1, TGFB1, TGFBR2
